Aluminum Hydroxide
Homo sapiens, Harmonizome dataset CTD Gene-Chemical Interactions

Link: http://ctdbase.org/detail.go?type=chem&acc=D000536
Set type: chemical
Association: gene-chemical associations by manual literature curation
Measurement: association by literature curation

Genes (31):
CHRNA4 CCL5 CD40 IL1RN CSF2 CXCL10 ABCC2 IL1B CD58 NLRP3 ICAM1 CD80 CHRNB2 IL2 CAT CD86 CD4 CCL2 CXCL8 TLR4 CD14 IL1R1 CCR7 CASP1 IL4
CCL4 CD1A CCL3 TFRC PYCARD CD83
